Organism: Homo sapiens
Source: GenCC gene-disease validity submissions

Genes (3):
- ARIH1 (ariadne RBR E3 ubiquitin protein ligase 1): strong (autosomal dominant, PanelApp Australia) PMID:29689197 PMID:32102558
- EFEMP2 (EGF-like fibulin extracellular matrix protein 2): limited (autosomal dominant, Ambry Genetics)
- MAT2A (methionine adenosyltransferase 2A): moderate (autosomal dominant, PanelApp Australia) PMID:25557781 PMID:30071989

Disease: thoracic aortic aneurysm
Identifier: MONDO:0005396
